Organism: Xenopus laevis
Source: Gene Ontology annotations
Aspect: molecular function
Evidence codes: IDA direct assay; IEA electronic annotation

Genes annotated directly (4):
- btrc.S (beta-transducin repeat containing E3 ubiquitin protein ligase S homeolog): enables, IDA (has input UniProtKB:P26233) PMID:11955436
- mid1.L (midline 1 L homeolog): enables, IEA
- pin1.L (peptidylprolyl cis/trans isomerase, NIMA-interacting 1 L homeolog): enables, IEA
- pin1.S (peptidylprolyl cis/trans isomerase, NIMA-interacting 1 S homeolog): enables, IEA

Further genes annotated to more specific terms (10):
bcar3.L, bcar3.S, cbl.L, cbl.S, cblb.L, cblb.S, cblc.S, sh2d3c.L, sh2d3c.S, ywhaz.L

GO term: phosphoprotein binding
Binding to a phosphorylated protein.
Identifier: GO:0051219
Synonyms: phosphorylated protein binding
Parent terms: is a protein binding
Child terms with annotated genes: protein phosphorylated amino acid binding (10)
